# TADA1

Organism: Homo sapiens
Source: miEAA, NPInter mature

microRNAs (58):
hsa-miR-23c, hsa-miR-532-3p, hsa-miR-1283, hsa-miR-3115, hsa-miR-466, hsa-miR-548c-3p, hsa-miR-186-3p, hsa-miR-384, hsa-miR-1271-5p, hsa-miR-2116-3p, hsa-miR-597-5p, hsa-miR-548m, hsa-miR-203a-3p, hsa-miR-548d-3p, hsa-miR-548h-5p, hsa-miR-135a-5p, hsa-miR-548w, hsa-miR-34c-3p, hsa-miR-488-3p, hsa-miR-23a-3p, hsa-miR-507, hsa-miR-548b-3p, hsa-miR-23b-3p, hsa-miR-548x-3p, hsa-miR-3120-3p,
hsa-miR-625-3p, hsa-miR-548a-5p, hsa-miR-514a-3p, hsa-miR-150-3p, hsa-miR-548n, hsa-miR-548k, hsa-miR-4312, hsa-miR-135b-3p, hsa-miR-381-3p, hsa-miR-551a, hsa-miR-512-3p, hsa-miR-181d-5p, hsa-miR-629-3p, hsa-miR-1303, hsa-miR-587, hsa-miR-1284, hsa-miR-154-3p, hsa-miR-548i, hsa-miR-514b-3p, hsa-miR-548l, hsa-miR-520d-3p, hsa-miR-551b-3p, hsa-miR-130a-3p, hsa-miR-3138, hsa-miR-155-3p,
hsa-miR-559, hsa-miR-142-3p, hsa-miR-711, hsa-miR-190b-5p, hsa-miR-548j-5p, hsa-miR-190a-5p, hsa-miR-494-3p, hsa-miR-543
